positive regulation of phosphorylation (GO:0042327)
Caenorhabditis elegans, WormEnrichr library GO Biological Process AutoRIF Predicted zscore

Set type: genes predicted for the term from their co-expression with genes already linked to it

Genes (200):
act-2, ani-1, apr-1, ari-1.4, arid-1, asd-1, athp-1, athp-2, bath-41, bath-42, brf-1, C05C10.5, C08F8.3, C09H10.5, C32D5.10, C49F5.6, C50B6.3, C50E3.5, ccr-4, cdc-25.1, cdl-1, ced-2, ced-4, ced-9, cfp-1,
citk-2, cpb-3, cpna-3, crml-1, cup-14, cyb-1, cyb-2.1, cyk-4, D2030.8, daf-18, dcap-2, dnj-5, dpff-1, dpy-28, drsh-1, dscc-1, dut-1, efl-1, egg-6, ekl-5, emb-5, era-1, ergo-1, evl-18, F12F6.1,
F14D7.2, F14H3.5, F23D12.2, F26G5.1, F31B9.3, F41G3.6, F48A11.4, F54D10.5, F56C9.10, F59E12.1, fem-2, fsn-1, gld-3, gln-6, glp-1, gon-4, gpd-1, grp-1, gsox-1, gtf-2H2C, haps-1, hmp-2, hrpf-2, hsf-1, hsr-9,
htz-1, icp-1, ifet-1, imb-2, ing-3, ints-7, isw-1, jhdm-1, jmjd-2, K09E3.7, kin-4, klp-18, lag-1, lat-1, let-92, let-99, lex-1, lin-54, lin-65, lsd-1, M01E5.3, maco-1, mbtr-1, mcm-2, mcm-3,
mcm-4, meg-1, meg-2, meg-3, meg-4, mei-1, mes-1, mes-4, mex-1, mex-5, mex-6, mip-2, mlh-1, mrg-1, mtm-3, nasp-2, noca-1, nos-1, npp-10, npp-18, npp-3, npp-7, npp-8, nrd-1, num-1,
nyn-2, orc-1, orc-4, otub-4, par-3, patr-1, picc-1, pig-1, plk-1, pola-1, pole-1, pos-1, pph-4.2, pqe-1, pqn-51, pqn-59, puf-5, puf-6, R05H10.3, R09F10.3, ran-1, rbr-2, rcor-1, rfc-3, rga-3,
rict-1, rif-1.1, rnr-1, samp-1, scc-1, set-25, sinh-1, spat-1, spn-4, sqv-5, sumv-1, sup-17, sur-2, sur-6, swsn-7, T09B9.1, T19H12.2, T20F5.6, tag-266, tba-1, tbc-2, tbp-1, tlk-1, top-2, trcs-2,
tres-1, tsp-12, ubr-5, ulp-2, unc-40, unc-71, usip-1, vps-39, W03C9.2, wdr-4, wdr-5.3, wee-1.3, xpo-1, xpo-2, Y119C1A.1, Y14H12B.2, Y48G1C.8, Y50D4C.6, ZC53.1, zen-4, zif-1, ZK524.4, ZK829.9, ztf-8, zyg-11
